# cardiac muscle contraction

Organism: Homo sapiens
Source: Harmonizome dataset GO Biological Process Annotations 2023
Set type: biological process
Association: gene-biological process associations from curated gene annotations
Measurement: association by literature curation

Muscle contraction of cardiac muscle tissue. (Gene Ontology, GO_0060048)

Genes (34):
- ATP1A2 (ATPase Na+/K+ transporting subunit alpha 2)
- ATP1B1 (ATPase Na+/K+ transporting subunit beta 1)
- CAMK2D (calcium/calmodulin dependent protein kinase II delta)
- CASQ2 (calsequestrin 2)
- CSRP3 (cysteine and glycine rich protein 3)
- DMD (dystrophin)
- GAA (alpha glucosidase)
- GRK2 (G protein-coupled receptor kinase 2)
- GSN (gelsolin)
- KCNE5 (potassium voltage-gated channel subfamily E regulatory subunit 5)
- KCNH2 (potassium voltage-gated channel subfamily H member 2)
- KCNQ1 (potassium voltage-gated channel subfamily Q member 1)
- MYBPC3 (myosin binding protein C3)
- MYH6 (myosin heavy chain 6)
- MYH7 (myosin heavy chain 7)
- MYL2 (myosin light chain 2)
- MYL3 (myosin light chain 3)
- MYL4 (myosin light chain 4)
- MYLK2 (myosin light chain kinase 2)
- PIK3CA (phosphatidylinositol-4,5-bisphosphate 3-kinase catalytic subunit alpha)
- RYR2 (ryanodine receptor 2)
- SCN1B (sodium voltage-gated channel beta subunit 1)
- SCN2B (sodium voltage-gated channel beta subunit 2)
- SCN3B (sodium voltage-gated channel beta subunit 3)
- SCN4B (sodium voltage-gated channel beta subunit 4)
- SCN5A (sodium voltage-gated channel alpha subunit 5)
- SLC8A1 (solute carrier family 8 member A1)
- TAFAZZIN (tafazzin, phospholipid-lysophospholipid transacylase)
- TCAP (titin-cap)
- TNNC1 (troponin C1, slow skeletal and cardiac type)
- TNNI3 (troponin I3, cardiac type)
- TNNT2 (troponin T2, cardiac type)
- TPM1 (tropomyosin 1)
- TTN (titin)

Link: http://amigo.geneontology.org/amigo/term/GO_0060048
